Transcription factor: RFX1 (regulatory factor X1)
Species: Homo sapiens
Database: ChEA3 tissue library, innate immunity
Content: genes co-expressed with the factor in samples of this tissue

Co-expressed genes (300):
MAP2K7, FBRS, ZBTB7A, ATXN2L, SETD1A, MBD6, RNF44, BICRA, UBALD1, ERF, KMT2B, FBRSL1, SYVN1, REXO1, PPAN-P2RY11, RP11-291L22.9, BRD4, CIC, ATG2A, ZNF628, CNOT3, SETD1B, USP36, ZNF865, MPZ,
RP11-274B21.2, KMT2D, DAZAP1, AC009065.1, PRR14, SH3BP2, PVRIG2P, TRIB1, RPL28, CAPN15, DHX34, RARA, GATAD2A, SUPT6H, RP11-274B21.4, CRTC2, SF3A2, RAVER1, ATG4B, SAMD4B, GSK3A, FGFRL1, RAD23A, CLDN15, MEF2D,
TGFB1, RP11-206L10.2, RP11-384K6.6, PLEKHM1P1, DCAF15, LRCH4, ZNF384, NFIC, FRG2FP, CHERP, PTPN23, MNT, ZMIZ2, PPRC1, ZBTB7B, GP6, AL589743.1, POM121, MGRN1, HNRNPA1P68, NCOR2, CICP16, ATP6V0C, FBXO46, KDM6B,
FIZ1, SYF2P2, MT-ND1, AC141586.5, ISL2, GTF2IP12, ABC13-47488600E17.1, S1PR3, EGR1, OLIG2, GMIP, TMC8, NACC1, CCNK, RDH13, GIGYF1, SEC16A, ZYX, MED15, ARHGEF1, MED12, FBXL13, GRK6, FMNL1, HSF1,
SF3B4, GTF2IP13, KLF3P1, HCFC1, SNAPC4, LA16C-431H6.6, BRPF1, BAG6, FAM157A, FAM229A, CAMTA2, RP11-259G18.2, PRR12, MTATP6P1, SRCAP, SPDYE5, TBC1D10B, SEMA3F, RTN4RL2, HIVEP3, SUMO2P17, SH3BP1, SF1, WASH7P, CSNK1G2,
RASAL3, D2HGDH, AC006116.20, CCDC163, SRRT, FOXP4, AC073135.3, NPRL3, FAM193A, DGKZ, AGAP6, LY6G5B, DOT1L, SLC9A1, MIDN, RXRA, U2AF2, UBE2I, RP11-96J15.1, NDOR1, PHF12, CTB-75G16.1, QRICH1, MT-CO2, NBEAL1,
UBALD2, ZNF646, ADGRB1, IRF5P1, ZNF335, TSC22D4, LENG8, CA5BP1, ADGRG3, FAM193B, TMEM214, ANKRD13D, MBD1, EFHD2, ARHGDIA, SPI1, AC021876.4, SAP25, CREBBP, GTF2IP20, PI4KAP2, GCNT7, NPIPB5, TRAF7, RP4-669L17.8,
DNM2, SNRPA, DCAF8L2, CBARP, DDX39B, GRK2, WIZ, CICP14, CLASRP, KLF16, AKIRIN2, EP300, INO80B, ATP2A3, SYMPK, PLEKHM1, CACTIN, WAS, LRP5L, ZNF787, TAF10, ITGAX, RP11-792A8.1, TIMP1, ZNF668,
CPSF7, WWP2, CTD-2369P2.12, TSNARE1, LOXHD1, FOSL1, SF3A1, ZBTB12BP, FBXL19, PPP1R35, ARAF, POM121C, PRMT2IP, CPSF1, TFE3, RPS26P11, ZXDC, DENND1C, NPLOC4, AP3D1, HIC2, PPP6R1, KCND1, OPA3, ADGB,
KLHL17, JARID2, RPS2, PCBP1, MZF1, AL365181.1, UNC13D, RP13-104F24.3, RREB1, PROSER3, INTS1, GGA3, PNKP, RP11-299H22.3, CSNK2B, RP11-395L14.13, BANF1P1, BAHD1, ZNF746, SP2, RP11-1007J8.1, POLR2J3, MAZ, PCNX3, DBF4B,
CARD8, SCAF4, MT-ND2, RP11-958N24.1, PDPK2P, MYPOP, CTDP1, PMS2P3, PITPNM1, RRN3P2, CC2D1A, RTEL1-TNFRSF6B, STXBP2, KDM5C, MIGA2, AKNA, RP11-677N16.1, QTGAL, EPS15L1, RPL27, RANBP3, SPHK2, TIRAP, MLLT6, TMEM259,
PTPRE, IRF2BP1, RNF126, HGS, VAC14, RPL18A, PRRC2A, CLCN7, OR7E94P, TJAP1, WDTC1, NRARP, PNPLA1, RP11-259G18.3, CDK11A, RP11-392A14.9, DEDD2, ATF4, ERCC1, VPS37B, EML3, INO80E, TRERF1, MICAL2, DENND4B
